microRNA set: oxygen carrier activity (GO:0005344)
Species: Homo sapiens
Database: miEAA, GO Annotations indirect mature

microRNAs (80):
- hsa-miR-1321
- hsa-miR-8064
- hsa-miR-4739
- hsa-miR-124-3p
- hsa-miR-511-3p
- hsa-miR-6832-3p
- hsa-miR-7705
- hsa-miR-223-5p
- hsa-miR-4270
- hsa-miR-6746-5p
- hsa-miR-5683
- hsa-miR-6754-5p
- hsa-miR-519a-5p
- hsa-miR-2392
- hsa-miR-335-5p
- hsa-miR-4649-3p
- hsa-miR-4755-5p
- hsa-miR-5690
- hsa-miR-650
- hsa-miR-522-5p
- hsa-miR-4768-3p
- hsa-miR-1255a
- hsa-miR-4478
- hsa-miR-3612
- hsa-miR-664b-5p
- hsa-miR-623
- hsa-miR-190a-3p
- hsa-miR-6808-5p
- hsa-miR-3924
- hsa-miR-1185-5p
- hsa-miR-5006-3p
- hsa-miR-518e-5p
- hsa-miR-10a-5p
- hsa-miR-519b-5p
- hsa-miR-6893-5p
- hsa-miR-485-5p
- hsa-miR-523-5p
- hsa-miR-4441
- hsa-miR-4756-5p
- hsa-miR-4777-5p
- hsa-miR-6867-5p
- hsa-miR-7160-5p
- hsa-miR-6083
- hsa-miR-6884-5p
- hsa-miR-518d-5p
- hsa-miR-940
- hsa-miR-5582-5p
- hsa-miR-567
- hsa-miR-520c-5p
- hsa-miR-7113-5p
- hsa-miR-190b-5p
- hsa-miR-5011-5p
- hsa-miR-1277-5p
- hsa-miR-4674
- hsa-miR-6771-5p
- hsa-miR-4722-5p
- hsa-miR-190a-5p
- hsa-miR-4699-5p
- hsa-let-7b-5p
- hsa-miR-297
- hsa-miR-24-3p
- hsa-miR-3929
- hsa-miR-3605-5p
- hsa-miR-518f-5p
- hsa-miR-526a-5p
- hsa-miR-3679-5p
- hsa-miR-10b-5p
- hsa-miR-34b-3p
- hsa-miR-676-5p
- hsa-miR-521
- hsa-miR-519c-5p
- hsa-miR-3620-5p
- hsa-miR-216b-3p
- hsa-miR-1255b-5p
- hsa-miR-1587
- hsa-miR-92a-3p
- hsa-miR-665
- hsa-miR-1245b-3p
- hsa-miR-6753-5p
- hsa-miR-1827
